# methylmalonic acidemia

Organism: Xenopus laevis
Source: Alliance of Genome Resources disease annotations
Evidence codes: IEA electronic annotation

An organic acidemia that involves an accumulation of methylmalonic acid in the blood.

Associated genes (2):
- mmadhc.L (metabolism of cobalamin associated D L homeolog): implicated via orthology, IEA based on MMADHC (Hsa)
- mmadhc.S (metabolism of cobalamin associated D S homeolog): implicated via orthology, IEA based on MMADHC (Hsa)

Further genes annotated to more specific terms (10):
lmbrd1.L mmachc.L mtr.L prdx1.L hcfc1.S mmut.S hcfc1.L mmab.L mmaa.L prdx1.S

Identifier: DOID:14749
Synonyms: isolated methylmalonic acidemia; methylmalonic aciduria; methylmalonicaciduria due to methylmalonic CoA mutase deficiency
Parent terms: is a organic acidemia
Child terms with annotated genes: methylmalonic aciduria due to methylmalonyl-CoA mutase deficiency (1); methylmalonic acidemia cblA type (1); methylmalonic acidemia cblB type (1); Methylmalonic Aciduria and Homocystinuria (9)
